Organism: Homo sapiens
Source: Gene Ontology annotations
Aspect: biological process
Evidence codes: IDA direct assay; NAS non-traceable author statement

Genes annotated directly (6):
- BIRC5 (baculoviral IAP repeat containing 5): involved in, NAS PMID:15316025; NAS PMID:17956729
- AURKC (aurora kinase C): involved in, NAS PMID:15316025
- INCENP (inner centromere protein): involved in, NAS PMID:15316025; NAS PMID:17956729
- CDCA8 (cell division cycle associated 8): involved in, NAS PMID:15316025; NAS PMID:17956729
- AURKB (aurora kinase B): involved in, NAS PMID:17956729
- WNK1 (WNK lysine deficient protein kinase 1): involved in, IDA PMID:21220314

Complexes and other annotated entities (2):
- Chromosomal passenger complex, AURKB variant: involved in, NAS PMID:17956729
- Chromosomal passenger complex, AURKC variant: involved in, NAS PMID:15316025

Further genes annotated to more specific terms (7):
- KIF20B (kinesin family member 20B)
- ARF6 (ARF GTPase 6)
- ECT2 (epithelial cell transforming 2)
- EXOC7 (exocyst complex component 7)
- NUP62 (nucleoporin 62)
- RAB11A (RAB11A, member RAS oncogene family)
- RAB11FIP3 (RAB11 family interacting protein 3)

GO term: positive regulation of mitotic cytokinesis
Any process that activates or increases the frequency, rate or extent of mitotic cytokinesis.
Identifier: GO:1903490
Synonyms: positive regulation of cytokinesis after mitosis; up regulation of cytokinesis after mitosis; up regulation of mitotic cytokinesis; up-regulation of cytokinesis after mitosis; up-regulation of mitotic cytokinesis; upregulation of cytokinesis after mitosis
Parent terms: is a positive regulation of cytokinesis; is a regulation of mitotic cytokinesis
Regulates: positively regulates mitotic cytokinesis
Child terms with annotated genes: positive regulation of mitotic cytokinetic process (7)
